# NSMR

Organism: Pristionchus pacificus
Source: WormBase anatomy annotations

Pharyngeal neurosecretory motorneuron, contain serotonin

Genes expressed here (1):
- Ppa-tph-1: WBPaper00053031

Identifier: WBbt:0004446
Parent terms: is a NSM
